# developmental and epileptic encephalopathy 80

Organism: Rattus norvegicus
Source: Alliance of Genome Resources disease annotations
Evidence codes: IEA electronic annotation

A developmental and epileptic encephalopathy characterized by onset in the first year of life of refractory seizures, severe global developmental delay, and defective synthesis of glycosylphosphatidylinositol that has material basis in homozygous or compound heterozygous mutation in the PIGB gene on chromosome 15q21.3.

Associated genes (1):
- Pigb (phosphatidylinositol glycan anchor biosynthesis, class B): implicated via orthology, IEA based on PIGB (Hsa)

Identifier: DOID:0112216
Synonyms: DEE80; early infantile epileptic encephalopathy 80; EIEE80; glycophosphatidylinositol biosynthesis defect 20; glycosylphosphatidylinositol biosynthesis defect 20; GPIBD20
Parent terms: is a early infantile epileptic encephalopathy; is a autosomal recessive disease; is a developmental and epileptic encephalopathy; is a Glycosylphosphatidylinositol Deficiency
